Organism: Homo sapiens
Source: Harmonizome dataset GAD Gene-Disease Associations
Set type: disease
Association: gene-disease associations curated from genetic association studies
Measurement: genetic association by data aggregation from genome-wide association and other genetic association studies

Genes (9):
- GHSR (growth hormone secretagogue receptor)
- HTR7 (5-hydroxytryptamine receptor 7)
- SLC6A4 (solute carrier family 6 member 4)
- NTRK2 (neurotrophic receptor tyrosine kinase 2)
- HTR2C (5-hydroxytryptamine receptor 2C)
- BDNF (brain derived neurotrophic factor)
- HTR2A (5-hydroxytryptamine receptor 2A)
- TPH1 (tryptophan hydroxylase 1)
- CCKAR (cholecystokinin A receptor)

Set: anorexia nervosa; bulimia
disease cluster belonging to disease group psych (Genetic Association Database)
